Organism: Mus musculus
Source: MSigDB 2026.2.Mm, Mammalian Phenotype Ontology

Members (18):
Esr1, Mocos, Glb1, Slc7a7, Inhbb, Tph2, Tfap2a, Magel2, Hyal2, Sftpb, Ccdc157, Col5a2, Orai1, Per2, Gabrd, Chst8, Ccnd1, Grin1

Gene set: MP_PUP_CANNIBALIZATION
the killing and eating of newborn mice by the mother; however, this can be a normal response if the mother does not recognize the pups as her own
Exact source: MP:0001385
